# Lichen Simplex Chronicus

Organism: Homo sapiens
Source: Harmonizome dataset DisGeNET Gene-Disease Associations
Set type: disease
Association: gene-disease associations curated from genetic association studies
Measurement: genetic association by data aggregation from genome-wide association and other genetic association studies

Genes (8):
TP53 KRT17 LINC02210-CRHR1 CDKN2A CRHR1 CD276 ARHGEF1 SLC6A4

Link: https://www.disgenet.org/browser/0/1/0/C0149922
